positive regulation of nitric oxide biosynthetic process
Drosophila melanogaster, Gene Ontology annotations

Any process that activates or increases the frequency, rate or extent of the chemical reactions and pathways resulting in the formation of nitric oxide.

Identifier: GO:0045429
Synonyms: positive regulation of nitric oxide anabolism; positive regulation of nitric oxide biosynthesis; positive regulation of nitric oxide formation; positive regulation of nitric oxide synthesis; up regulation of nitric oxide biosynthetic process; up-regulation of nitric oxide biosynthetic process
Parent terms: is a positive regulation of biosynthetic process; is a regulation of nitric oxide biosynthetic process
Regulates: positively regulates nitric oxide biosynthetic process
Aspect: biological process
Evidence codes: IBA biological aspect of ancestor; IMP mutant phenotype

Genes annotated directly (2):
- CG1764 (uncharacterized protein): involved in, IBA
- Rel (Relish): involved in, IMP PMID:19221590
